Organism: Rattus norvegicus
Source: Gene Ontology annotations
Aspect: biological process
Evidence codes: IBA biological aspect of ancestor; IEA electronic annotation; ISO sequence orthology

Genes annotated directly (2):
- Nt5m (5',3'-nucleotidase, mitochondrial): involved in, IBA
- Nt5c (5', 3'-nucleotidase, cytosolic): involved in, IBA; IEA; ISO

Further genes annotated to more specific terms (10):
- Cda (cytidine deaminase)
- Dctpp1 (dCTP pyrophosphatase 1)
- Dpyd (dihydropyrimidine dehydrogenase)
- Dpys (dihydropyrimidinase)
- Dut (deoxyuridine triphosphatase)
- Nt5c3a (5'-nucleotidase, cytosolic IIIA)
- Tymp (thymidine phosphorylase)
- Upb1 (beta-ureidopropionase 1)
- Upp1 (uridine phosphorylase 1)
- Upp2 (uridine phosphorylase 2)

GO term: pyrimidine deoxyribonucleotide catabolic process
The chemical reactions and pathways resulting in the breakdown of a pyrimidine deoxyribonucleotide, a compound consisting of nucleoside (a pyrimidine base linked to a deoxyribose sugar) esterified with a phosphate group at either the 3' or 5'-hydroxyl group of the sugar.
Identifier: GO:0009223
Synonyms: pyrimidine deoxyribonucleotide breakdown; pyrimidine deoxyribonucleotide catabolism; pyrimidine deoxyribonucleotide degradation
Parent terms: is a pyrimidine nucleotide catabolic process; is a pyrimidine deoxyribonucleotide metabolic process; is a deoxyribose phosphate catabolic process
Child terms with annotated genes: dCMP catabolic process (8); dCTP catabolic process (1); dTMP catabolic process (7); dUMP catabolic process (8); dUTP catabolic process (1)
